# BUPARLISIB

Organism: Homo sapiens
Source: DGIdb

Targets (24):
- PIK3C2B (phosphatidylinositol-4-phosphate 3-kinase catalytic subunit type 2 beta): inhibitor; MyCancerGenome
- APC (APC regulator of Wnt signaling pathway): JAX-CKB
- PIK3R6 (phosphoinositide-3-kinase regulatory subunit 6): inhibitor; MyCancerGenome
- FGFR1 (fibroblast growth factor receptor 1): JAX-CKB
- PIK3CD (phosphatidylinositol-4,5-bisphosphate 3-kinase catalytic subunit delta): inhibitor; ChEMBL, ClearityFoundationClinicalTrial, MyCancerGenome, TTD
- PTEN (phosphatase and tensin homolog): CIViC, JAX-CKB
- HRAS (HRas proto-oncogene, GTPase): JAX-CKB
- CDKN2A (cyclin dependent kinase inhibitor 2A): JAX-CKB
- PIK3R4 (phosphoinositide-3-kinase regulatory subunit 4): inhibitor; MyCancerGenome
- PIK3C2A (phosphatidylinositol-4-phosphate 3-kinase catalytic subunit type 2 alpha): inhibitor; MyCancerGenome
- PIK3C2G (phosphatidylinositol-4-phosphate 3-kinase catalytic subunit type 2 gamma): inhibitor; MyCancerGenome
- FGFR2 (fibroblast growth factor receptor 2): JAX-CKB
- BRAF (B-Raf proto-oncogene, serine/threonine kinase): JAX-CKB
- TP53 (tumor protein p53): JAX-CKB
- PIK3CA (phosphatidylinositol-4,5-bisphosphate 3-kinase catalytic subunit alpha): inhibitor; CancerCommons, ChEMBL, ClearityFoundationClinicalTrial, GuideToPharmacology, JAX-CKB, MyCancerGenome, OncoKB, TALC, TTD
- NRAS (NRAS proto-oncogene, GTPase): JAX-CKB
- PIK3R2 (phosphoinositide-3-kinase regulatory subunit 2): inhibitor; ChEMBL, MyCancerGenome
- PIK3R1 (phosphoinositide-3-kinase regulatory subunit 1): inhibitor; ChEMBL, MyCancerGenome
- STK11 (serine/threonine kinase 11): JAX-CKB
- PIK3CG (phosphatidylinositol-4,5-bisphosphate 3-kinase catalytic subunit gamma): inhibitor; ChEMBL, ClearityFoundationClinicalTrial, MyCancerGenome, TTD
- PIK3C3 (phosphatidylinositol 3-kinase catalytic subunit type 3): inhibitor; MyCancerGenome
- PIK3CB (phosphatidylinositol-4,5-bisphosphate 3-kinase catalytic subunit beta): inhibitor; ChEMBL, ClearityFoundationClinicalTrial, MyCancerGenome, TTD
- PIK3R3 (phosphoinositide-3-kinase regulatory subunit 3): inhibitor; ChEMBL, MyCancerGenome
- PIK3R5 (phosphoinositide-3-kinase regulatory subunit 5): inhibitor; ChEMBL, MyCancerGenome
